Neurog1 (neurogenin 1)
Mus musculus, RegNetwork

Targets (5):
Runx1t1 Six1 Eya1 Fgf8 Shh
